# AP4B1

Organism: Homo sapiens
Source: miEAA, miRTarBase mature

microRNAs (2):
- hsa-miR-23b-3p
- hsa-miR-378a-5p
